Organism: Mus musculus (genes given as human orthologs)
Source: Harmonizome dataset Allen Brain Atlas Adult Mouse Brain Tissue Gene Expression Profiles
Set type: tissue
Association: gene-tissue associations by differential expression of gene across tissues
Measurement: gene expression by in situ hybridization

High expression (788):
GTF3A, FGF20, DHX37, MSGN1, MRFAP1, C8orf74, MRPL30, FSHB, IRGM, GPR183, DMRTA1, STOX1, HILPDA, CIAO2A, MALL, SHE, HNRNPR, TTC9C, ING1, SLC35B3, PPP2R3C, ZNF319, PPHLN1, WDR89, ZNF618,
ASB11, ZNF654, PLEKHS1, RNF6, CHCHD2, TBC1D15, RIC3, MRPL33, WDFY4, WDR72, MID1, OLA1, PHOX2A, GPHA2, KDM5D, DHX9, CLN8, EFCAB11, BTBD6, SMG8, SPN, JAK3, DAPL1, RTL8B, RAB13,
MTDH, EIPR1, ASB14, EXOSC1, FLT3LG, VEGFD, LOC100505478, APLP1, EI24, TBX15, DDB2, TNNT2, ST8SIA4, TNNI3K, PRAF2, PGC, AXIN1, GORASP2, COQ5, KAT5, FBXO44, VWC2L, DDX27, ZP2, GGT6,
MAP4K5, FLYWCH2, IFT22, SMCO1, EEF1E1, PRRG1, SAT2, PRSS35, PTPRT, PTCD2, PARP16, MUL1, NAIF1, APOA1, PCYT1B, GP9, TPCN2, UBE2N, PDE8A, YIPF7, UBQLN1, ZMPSTE24, DDX60, PRPF18, ADAMTSL4,
NDRG4, CRYGS, QRSL1, WDR70, SLC1A7, RPL13A, RELB, C12orf43, NFE2L1, TTBK1, DNAJB14, FDPS, PIK3CA, TEAD4, ADCYAP1R1, JUN, ZDHHC21, TAS2R60, CD300LF, H3C8, ADGRE1, ENGASE, GPAT4, RBMS1, REEP1,
NACA, SUMO1, ANAPC2, KCNA7, RAP2C, S100A14, HDAC11, C1orf74, C10orf71, DIO1, DRG1, CACUL1, PGAM1, PAK4, KCTD5, TRDN, TAS2R38, DDIT4, TMEM252, TIGD4, SRP68, TUBA3E, ZFP3, DIS3L, GPATCH2L,
FCGBP, ZNF329, USP50, LRRC73, THTPA, PHKG1, UTS2B, AMDHD2, SYCP3, DCAF8, PSPN, OR2C1, GPHB5, PRRX2, COL2A1, FAM111A, MOSPD3, BET1L, KBTBD11, NSG1, GTF3C5, MAP2, NPVF, XPNPEP2, TAPBP,
CBY3, ANGPTL6, HMGXB3, TCF25, ZC2HC1B, KLF1, DDR1, DNAJC21, NCKIPSD, MXD3, ATP6AP1, SMO, CCDC34, FOXO4, TMTC2, TMEM128, ZNF358, ZFP69, PRODH2, ATG14, KRT28, CCDC159, VPS35L, SRMS, MYBL2,
LCOR, SLC38A1, CDC42BPB, FSIP2, BEST2, SPOUT1, RABGAP1, POLR3E, TARM1, F11, TPI1, TWNK, CD164L2, UCP3, TMCO5A, CDC50A, RPL17, SGF29, IL10RA, KLHDC10, KHK, NDUFV1, EPS15, PLEKHB2, PCNX3,
KPLCE, C2CD4A, RPL14, PRSS42P, BCAS2, MRPS7, COA4, CCNO, CAPN3, WNT10B, SNX8, PLAAT5, C4orf50, NKPD1, CDC34, DPYSL4, NEURL1B, SLC25A12, HMX1, SGCB, CABP4, RBM4B, LY6G6D, GNA14, DDX11,
BCAS3, PSMC3, CADPS, CCT4, RPL27A, ERVFRD-1, SLC25A39, NOD2, CFAP74, AGR2, KIF26B, KLHDC7A, KLF7, GARIN5A, MAGED1, COIL, LNPEP, NR1H3, TFAM, OR4M1, DIPK1A, SYCN, FBXO17, FRMD4B, PLAC8,
SNN, LILRB4, FASTKD3, IDH3G, RCL1, MED8, NDUFAF7, NSDHL, MRPS15, CHP1, ELAVL1, CFAP97, SPRTN, TM7SF2, S1PR4, ANKIB1, ANKAR, WNT4, DNAH2, SPACA4, RNF222, DND1, TMEM60, CIMIP2B, LIMS1,
PUDP, NAF1, CCDC70, ELAPOR2, LRSAM1, TGFBR3, AWAT1, SPRYD3, ARHGEF1, C1QBP, PPP1R27, R3HCC1L, FOXR1, FAM216B, GGCT, AMPH, MTOR, CCM2, MARCHF10, RHOJ, NUS1, KGD4, USP5, NUPR2, TAPT1,
PYGO2, BCL6B, PRUNE2, COXFA4, CDCA4, PSMC1, FAM89A, DNAJC1, TJP3, RIC8A, RANBP1, KRT4, SLC9A6, VPS50, RNF220, RBM38, PRG3, ZNF559-ZNF177, IL18RAP, ATP5PB, MESP2, SLC35B4, OFD1, SNURF, OLIG3,
HELB, ABTB2, ZHX3, ATP5PO, NOX3, ZNF771, SLC33A2, AVL9, IL6R, GRINA, SBK3, SPMIP8, C16orf86, ZBTB7C, PLK3, SLC38A4, ZNHIT2, SLC10A5, CASP8AP2, MS4A6A, RAP1GAP, IFT70B, IL12RB1, PGCKA1, MBOAT1,
CTSB, GNG3, SOX21, CMBL, ABHD10, GTF3C6, PARVB, RTRAF, BORCS8, KCNA3, MBTPS2, SLC25A5, UBE3C, RPP14, UBE2Q2, MC3R, MOSPD1, SART3, PITHD1, METTL6, PRKAR1B, COPS5, PP2D1, FAM149B1, C10orf62,
ETNK1, DBNL, AGPAT4, TAF1D, ARID3A, AK3, STX17, EIF2S2, CCR4, TONSL, TMEM52B, MAVS, ATP6V1F, LAMTOR4, KCNS3, PRORP, ARHGAP35, DCUN1D1, BRD8, SPATA7, CCNE2, RUSF1, PRKAB1, THG1L, SLC20A1,
TNFSF14, FANCA, CBY2, GLRX3, TULP4, LIN9, NODAL, CDC50B, DAD1, AMBN, TAAR2, CYP7A1, NSRP1, C16orf78, PJVK, RTL8C, PSMB7, BLTP3B, PSMF1, SECISBP2, SURF1, CSGALNACT2, SLC25A11, AKAP11, WNT2B,
INPP5F, PRKAR1A, BPIFC, ACAT2, RASSF7, RCC1L, POU4F1, RANBP3, TFDP2, B4GALNT3, UBE2W, SFRP2, ANKRD46, HAO1, MIF, DYNC1LI2, ABAT, NRG4, SEZ6L2, NDUFV2, ATOX1, NRAP, TULP1, ZNF665, EXOG,
APLNR, TMEM139, PRKAA1, GML, XIAP, SLC60A2, AQP11, TSACC, MOCS2, KLHL26, FAM90A1, SNX19, BICDL1, MKRN3, MAP6, SERINC3, DRAXIN, SLC35F6, PRELID3A, LYZL6, LDLR, CPLX1, HLCS, THEM4, HSPA9,
MINDY1, ASPNAT, PDCD11, FMN1, TMED5, GUCY1A2, AARD, RHOV, MKNK2, DNALI1, ADAMTS17, PAX4, SMURF1, TBATA, METTL15, STOML2, MFN2, MAPRE3, TRMT10A, PJA1, CYTH1, TCF19, POU4F3, SLC18A1, EDN2,
HAUS2, JADE3, BIN1, UBR4, NMRK1, SEPTIN4, SMG9, RPL28, IMPG1, APOA5, PSKH1, NPAS4, PAPSS2, CCDC169-SOHLH2, AHSG, TNFSF18, TNFRSF11B, HEBP2, TUBB4A, GABARAP, CALML5, TAT, KLHL12, PIK3C3, UPK2,
MRM1, KIF1A, TMEM25, VILL, THRSP, PAK2, RSAD1, DKK2, RGS19, EGFL6, SDR39U1, C1QTNF2, FOLR2, MMP19, FAM170B, FRG1, MMP3, KCNA10, RPS11, MTMR3, HNRNPF, ABLIM2, MIX23, BBS2, KNOP1,
APBB1, CCDC185, PSMC6, HDLBP, PRDM5, MSMO1, GPX2, MCM9, DPP6, MRE11, SPDL1, TRAF3, GEMIN5, GALNT1, WWP1, TMEM184B, SAR1B, TMC4, GUCY2F, RNF213, TMEM61, MIER2, ACTR5, HMX3, NSUN6,
TAFA5, TPH2, ZDHHC12, JUNB, NFATC1, ELOC, SUCLA2, ABCB8, OAS3, C6orf136, DOK4, PTPRM, ACTR1A, BCL2L1, NLRP9, LAMP1, SHQ1, EDEM1, MRPS21, PAQR8, SNAPIN, KRT73, RPS24, STUB1, SULT4A1,
OR10V1, PKIB, LGALS9B, KASH5, KISS1, IFNG, GDI2, MTF1, SCN9A, GJD2, SNTA1, LUM, ALKBH3, PAQR5, MOB3B, FTO, PRRG4, AARS1, PLCL1, VARS1, TMEM192, CYP1B1, OTOP3, ADAM19, BCLAF3,
SSC5D, SOD1, POPDC2, HSPD1, PSMA7, LRBA, STAB2, POU2F3, SAMD15, NAE1, PANX1, SLC9A8, CASS4, BPIFA3, C2orf42, ASIC5, TAL2, LIPT2, ANO2, PAQR7, AMER1, NAPSA, MYO15A, SETD7, SLC2A3,
ATP6AP2, NTF4, EIF2S3, SYT13, CEP164, NOL6, CPTP, UFC1, OR4K1, MYC, JAG2, TSC22D1, DCP2, PBRM1, PLSCR4, NFE2L2, MFAP4, ITPR3, APOBR, SEMA4A, TIMM13, CCNH, SORD, IL33, CHM,
ZNHIT1, MAP7D1, ITGA1, CHRNA7, ANKLE1, TRIOBP, STX19, ALG9, TOR4A, PILRB, SLC39A13, ZDHHC19, TTF2, ERI2, PPIL4, TSC22D4, LIMK2, NAT1, ANKRD33, OR13A1, ATP5MJ, CNTLN, CNIH1, STMN3, DNAAF2,
METTL21A, F2RL3, PIGF, TRMT11, CUEDC2, SLIRP, KCNG1, KIAA2013, MC4R, KLK14, GSDME, THAP12, CAV1, RBBP5, SC5D, ZSWIM9, RAB44, CSNK1G2, SVIL, UTF1, COPS9, RPS27A, ZNF341, SYCE2, AKAP12,
PXK, RPL7A, CETN3, FOXA3, TTBK2, ETV3, HMOX2, VDAC1, VSNL1, DCK, ARHGEF37, SSBP1, MED18, PHB1, ACY3, HCRTR1, INTS9, MMP9, PRDX4, AKR1C3, NRCAM, LMNTD2, WBP2NL, RNF208, PSMD11,
MAP3K20, TMEM171, HDHD2, PLEKHG4, NEK3, WNT8B, MAPK12, ELAVL3, TLR8, BLTP3A, PATL2, ZSCAN29, CMC2

Low expression (704):
RNASE13, TEKT5, SESN2, ZBTB22, BCAR3, ASRGL1, S100A8, INPP1, SVBP, CDH15, NFIX, AMOTL2, FLI1, UGT2A2, RFX4, PTHLH, ZP1, PTK2, PODNL1, FAM20A, SLC17A9, METAP2, BICDL2, CYP20A1, ZSCAN5B,
CSTF3, ZDHHC7, GTSF1, ARHGEF26, PNPLA1, UQCC4, C7orf25, PKDREJ, CD300A, RNASE4, OR5AR1, DUSP29, IL31RA, ARHGAP1, OTUD6A, TRPV4, DDO, ARSI, KCNF1, APOLD1, MMRN1, GATA5, RGS13, ALX3, CD44,
ELMO2, FBXO4, AKAP14, SELPLG, LRATD2, PLEC, PSD2, GDF6, AGXT, ACADVL, CNNM4, KCNK16, CCNT1, ALDH3A2, FCSK, SERTM1, KIF16B, SYT6, S1PR3, ZNF426, MPP3, ZNF648, SLC50A1, SLMAP, AP4E1,
KCNJ4, TJP2, FNDC9, SPTBN1, HMG20A, ETV4, WWTR1, SLC10A2, NAA35, NXPH3, SLC71A2, CNFN, CHRNA9, FKBP10, SLC7A11, AIDA, LAPTM5, MMP14, TAFA3, CYBA, SLC28A1, EPB41L2, UQCC6, SYNE2, WHR1,
DPEP2, PGLS, ELK3, TTYH1, SAPCD2, SMYD5, SLC25A18, EPS8L2, TNNC1, KLF4, DUSP23, FAM133B, WFIKKN2, SOX8, LCN2, SAA2-SAA4, HACL2, PTPRC, PGPEP1, CATSPERD, ZBTB34, ZNF316, SLC29A3, LTBP1, SYNE4,
IFITM3, LPP, POLR2D, PITX2, PPP1R16B, GJC1, IL38, VSIR, CHRNA10, LACC1, CHRNB2, NTN1, RREB1, SIX5, PER2, DYNLT4, EFCAB6, EXOC3L4, CLK4, CDK2, CTDSP1, CKAP2, PDE5A, FGF3, MYT1L,
FAM81A, DCPS, KCNQ4, H2BC18, CXCR5, TTC23L, SSX2IP, BHLHE40, TSPAN15, PCDHA6, SPATA25, SIGLEC1, WNT5B, LYG1, PRDM9, API5, ERO1B, CALCRL, IL12A, EIF2AK2, POGK, CACFD1, CCAR2, VASH1, FAM107A,
CACNA1S, QRFPR, PUM1, SAP130, PDX1, LZTR1, PLEKHA2, EPOR, CYP21A2, UNC13B, CNTN3, FAM47A, P2RX7, KANSL1, EDNRB, ZNF91, HSPA1L, TMEM132A, PTPRA, ERRFI1, THBS4, METTL25B, MED16, CSF2RA, C1QC,
ABHD13, SNX18, TLX1, CCIN, MICAL1, WFS1, KCNJ9, MED17, RTBDN, KAT2A, HNRNPH3, TNRC18, RAB5C, OLFML3, GPR162, MYCL, RLN1, DIS3L2, PCED1B, BCL9, PCDHB4, MOCS3, TMEM229A, MYO1B, ESYT2,
PDZD11, EYA1, ANO1, FAAP100, GKN1, WFDC8, CLPS, C16orf90, SSUH2, TCF4, CLPB, IFFO2, CSTPP1, WASF2, CLNK, WNT3A, TEX38, NGF, EVA1C, ERBB3, WNT2, ZHX2, ACIN1, ANGEL1, KIF4A,
UACA, KPTN, THYN1, EPHA1, TTC13, IVNS1ABP, LCN8, VEGFA, UGT1A4, USH2A, ST8SIA6, MPV17L2, CD37, BANP, MAFF, C1orf185, SDCCAG8, SNX24, USP24, RPL37, PRKG1, TYROBP, F2RL1, ISL2, TEX13A,
CDK19, ZNF428, TNXB, ACO1, ITGB2, DSG1, GDPD4, NFKBIZ, POLR2K, MPRIP, UCN, NME6, CIRSR, HABP2, EPYC, ACVRL1, PTGER4, NEURL3, CCND2, ESAM, IGFALS, CD38, PTPN21, PLAT, RPP25L,
MEGF10, GNB4, FRAT2, PDIA2, IGFBPL1, CNOT3, MAK, SERTAD3, ZNF569, VAMP7, SLC9A2, RANGAP1, RSPH4A, EFNA2, NAGPA, POFUT3, MXD4, NR0B1, SH3RF2, TBC1D10A, SYNE1, VGLL2, PTGER3, ASTL, HNRNPLL,
GPR146, BNC1, ZNF12, MISP, H2AJ, TRPM8, SIKE1, PLCL2, SOBP, GRIA2, MUC15, PCED1A, E2F5, PTPN6, HEY2, SLC27A1, GPX6, ARHGAP4, SMOX, MMS22L, TMEM100, SND1, HSH2D, EGFR, DUSP3,
DCTN5, UNC45A, RUNX2, CLIP2, HSD11B1, RHPN2, PCK1, CCNT2, PCDHGB7, FERMT1, PAWR, CHST7, IL10, SDK2, NCOR1, MAP3K1, RTTN, COL18A1, CFAP410, NGEF, KDM5B, TEX9, CHMP7, CTDSP2, NINJ2,
ACAA2, HSF5, ITM2B, ZNF416, UGT1A1, SCNN1A, CD47, HMGN1, SLC44A4, UTP11, TMEM273, DDAH1, SLC46A2, IL1RN, ZNF280B, GPBP1, PLD4, RAI14, MAP10, CERT1, POU3F2, C9orf152, SCRN1, GAPT, DNAI4,
RPL21, ADGRL3, PIP5K1A, CPPED1, LRRD1, COMMD7, KRT79, UBE2I, SVEP1, PRPF6, NCAPH, SERPINF2, TES, UBTD2, SLC60A1, ART1, OR10W1, LRRC25, GRIN2B, TMC8, ARL13B, CBFA2T3, DNAJC17, VPS45, GAL3ST2,
KCNIP3, MID1IP1, SNTG2, RUMY1, NECTIN1, TCF3, TRIL, MVP, BMP2, AGBL5, PTGES3L, STXBP4, MMP25, POLE, PRDM6, DOCK3, RPL11, KLK9, CHRND, C1QB, NMD3, PLCXD3, SMARCD1, ZNF43, AGER,
ALX4, SH3PXD2B, TMEM68, PLCG1, DCTN6, FAM20B, CABIN1, PPP1R3D, MCUR1, HTRA3, CSNK1G1, NOP2, PTPN7, CCNYL1, LTAP1, MFGE8, ZC4H2, ILK, OSBPL11, IL36B, SDHC, DEPDC1, MBIP, SH3D19, BST1,
ATP13A1, MLF2, CDH19, ARGLU1, SLC6A1, FZD3, NEU3, OR56A3, NPL, METTL8, GATC, U2AF2, WNT5A, CAVIN3, ERLEC1, RNASEL, IFIT1B, CTSF, TCTN2, EFCAB5, CCDC59, ELL, POLR1D, CXCR1, SDK1,
PABIR1, CDK5R2, MAP3K21, HNRNPL, TEX56P, HR, PDK1, TINAGL1, MARCHF7, FLAD1, CD200R1L, MRPS17, ABCC4, PRKCQ, PLAGL1, ITGAV, FOXH1, ALAS1, ATP6V0A2, RAP1B, LOXL4, DPY19L3, ELP6, FOXO3, RTP4,
EXOSC10, TM4SF20, UCP1, SNX15, MINDY4, PPIF, RHPN1, AKAP7, MTCL1, AHRR, HSF1, CCT2, SETD2, UVRAG, SLC25A29, SASH1, MYLIP, HNRNPH1, GNG5, OTUD4, MTX1, DGKZ, THRAP3, PPWD1, CDON,
TREM2, DLG1, MFAP3, ZC3H12A, ZFP64, INTS14, CDC42SE1, E2F2, KDELR1, SPINK1, PDE10A, SKA2, RNFT1, ACOT12, ARCN1, RYR1, FKBP15, DLX6, TREM1, FGF14, TRPA1, NUCKS1, SLC16A11, DGAT2, SAXO5,
COQ9, HACD2, C2CD4C, SENP3, RPF2, PLIN5, SFSWAP, TRIM40, ACAD10, HAS2, NUP88, TNRC6B, SP3, MUC6, PCDHGA10, CPOX, DTX4, C19orf67, PROS1, IRX4, C1QA, MBOAT2, SERGEF, ZFAND6, NR2F2,
DCSTAMP, ZNF664, PES1, BLK, OR2T1, VWA3B, NCF2, HOXA3, SIRAL2, PRAP1, WDR45B, THPO, SCN5A, RTN4, PRR3, AREG, SSTR4, ANGPTL4, AOAH, CDC42BPA, IRF5, ADGRF2P, VTN, FUBP1, ATAT1,
UNC45B, TCOF1, WDR5, LGR4, DHX40, ICOS, RRS1, TTC8, ULK4, SNAI3, SAMD7, MTARC2, ID1, PITPNM2, SPRY2, EEF1D, SLC11A1, GABRD, CASP6, QPCTL, GARRE1, SLC6A20, MAT2A, GPR151, MPV17L,
SRSF6, RASD2, SPSB2, EBI3, PFN4, FLCN, CLEC11A, HNRNPU, RNF141, MCL1, TOGARAM1, CEMIP, CIRBP, HTRA1, SHISA7, CCDC157, LOC102288414, MMP12, USP7, AMN1, NHLH2, RGCC, SLC46A3, ANG, LSM11,
KLHL10, SPAG5, USP6NL, CHRDL1, BMP8A, E2F1, NOTO, ACOT1, ST6GALNAC3, PPP6R2, BPTF, LARS1, FXR2, CCDC27, PITX3, FHIT, LOC81691, PPAT, NOS2, EFCAB9, OXNAD1, FAM13C, AMZ2, AGBL3, NUMB,
PRRG3, PHC1, RNF8, IER5

Gene list: intermediate stratum of r7BL
